Organism: Homo sapiens
Source: miEAA, HMDD precursor

microRNAs (32):
- hsa-let-7c
- hsa-mir-107
- hsa-mir-142
- hsa-mir-146a
- hsa-mir-149
- hsa-mir-150
- hsa-mir-155
- hsa-mir-17
- hsa-mir-191
- hsa-mir-193a
- hsa-mir-193b
- hsa-mir-196a-2
- hsa-mir-19a
- hsa-mir-200b
- hsa-mir-21
- hsa-mir-26b
- hsa-mir-28
- hsa-mir-30a
- hsa-mir-34a
- hsa-mir-365a
- hsa-mir-374a
- hsa-mir-377
- hsa-mir-411
- hsa-mir-423
- hsa-mir-489
- hsa-mir-499a
- hsa-mir-503
- hsa-mir-574
- hsa-mir-586
- hsa-mir-663a
- hsa-mir-671
- hsa-mir-93

microRNA set: Graft-Versus-Host Disease
